Organism: Homo sapiens
Source: Enrichr library Jensen COMPARTMENTS
Set type: proteins located in a subcellular compartment
Resource: http://compartments.jensenlab.org/

Genes (74):
- A1BG (alpha-1-B glycoprotein)
- APEH (acylaminoacyl-peptide hydrolase)
- APEX1 (apurinic/apyrimidinic endodeoxyribonuclease 1)
- ASPN (asporin)
- ATP5MC3 (ATP synthase membrane subunit c locus 3)
- BIN3 (bridging integrator 3)
- BMP5 (bone morphogenetic protein 5)
- CAPZA1 (capping actin protein of muscle Z-line subunit alpha 1)
- CARD8 (caspase recruitment domain family member 8)
- CAT (catalase)
- CD248 (CD248 molecule)
- CD79A (CD79a molecule)
- CDIPT (CDP-diacylglycerol--inositol 3-phosphatidyltransferase)
- CENPV (centromere protein V)
- CRYGD (crystallin gamma D)
- CYP1B1 (cytochrome P450 family 1 subfamily B member 1)
- DCAF6 (DDB1 and CUL4 associated factor 6)
- DDX21 (DExD-box helicase 21)
- DEFB1 (defensin beta 1)
- DLG5 (discs large MAGUK scaffold protein 5)
- DSPP (dentin sialophosphoprotein)
- ELAVL2 (ELAV like RNA binding protein 2)
- ELAVL3 (ELAV like RNA binding protein 3)
- ELAVL4 (ELAV like RNA binding protein 4)
- ENO1 (enolase 1)
- FES (FES proto-oncogene, tyrosine kinase)
- FGF3 (fibroblast growth factor 3)
- FGF4 (fibroblast growth factor 4)
- GC (GC vitamin D binding protein)
- GCDH (glutaryl-CoA dehydrogenase)
- GNPTAB (N-acetylglucosamine-1-phosphate transferase subunits alpha and beta)
- GSTM2 (glutathione S-transferase mu 2)
- GUCY2D (guanylate cyclase 2D, retinal)
- GUCY2F (guanylate cyclase 2F, retinal)
- HACD1 (3-hydroxyacyl-CoA dehydratase 1)
- HBB (hemoglobin subunit beta)
- HPD (4-hydroxyphenylpyruvate dioxygenase)
- HSPD1 (heat shock protein family D (Hsp60) member 1)
- IL10 (interleukin 10)
- IL2 (interleukin 2)
- IL4 (interleukin 4)
- IL6 (interleukin 6)
- JAK3 (Janus kinase 3)
- LHX2 (LIM homeobox 2)
- MELTF (melanotransferrin)
- MICA (MHC class I polypeptide-related sequence A)
- MSX1 (msh homeobox 1)
- MUL1 (mitochondrial E3 ubiquitin protein ligase 1)
- NDUFA9 (NADH:ubiquinone oxidoreductase subunit A9)
- NEUROD1 (neuronal differentiation 1)
- NEUROG1 (neurogenin 1)
- NOD1 (nucleotide binding oligomerization domain containing 1)
- NOD2 (nucleotide binding oligomerization domain containing 2)
- NTSR1 (neurotensin receptor 1)
- OMP (olfactory marker protein)
- OPRD1 (opioid receptor delta 1)
- OXA1L (OXA1L mitochondrial inner membrane insertase)
- PIWIL1 (piwi like RNA-mediated gene silencing 1)
- PIWIL4 (piwi like RNA-mediated gene silencing 4)
- POLB (DNA polymerase beta)
- PPP1R14A (protein phosphatase 1 regulatory inhibitor subunit 14A)
- RHCE (Rh blood group CcEe antigens)
- RHD (Rh blood group D antigen)
- S100A5 (S100 calcium binding protein A5)
- S100A8 (S100 calcium binding protein A8)
- SAMM50 (SAMM50 sorting and assembly machinery component)
- SDC2 (syndecan 2)
- SELL (selectin L)
- SQOR (sulfide quinone oxidoreductase)
- ST8SIA4 (ST8 alpha-N-acetyl-neuraminide alpha-2,8-sialyltransferase 4)
- SUMF2 (sulfatase modifying factor 2)
- TOM1 (target of myb1 membrane trafficking protein)
- TSC22D3 (TSC22 domain family member 3)
- VDAC1 (voltage dependent anion channel 1)

Gene set: Intrinsic component of cell outer membrane
